regulation of cellular ketone metabolic process
Homo sapiens, Harmonizome dataset GO Biological Process Annotations 2015

Any process that modulates the chemical reactions and pathways involving any of a class of organic compounds that contain the carbonyl group, CO, and in which the carbonyl group is bonded only to carbon atoms. The general formula for a ketone is RCOR, where R and R are alkyl or aryl groups. (Gene Ontology, GO_0010565)

Link: http://amigo.geneontology.org/amigo/term/GO:0010565
Set type: biological process

Genes (482):
BCAR3, PRKCE, NFE2, PRKAB2, DOK7, IFNL1, FBXW7, CCL5, GHR, IL13, PLIN5, ERFE, DMTN, RPS6KA4, BMP6, SYK, EHD4, MTCL2, EPGN, CSF3, CPT1A, PLPP3, AKT2, BMP5, ATG7,
CNTF, DUOXA2, ERBB3, APOC2, RELN, CRIPTO, PSMA7, JAK2, LYN, CSF1R, DMRTC2, BDKRB2, PSMD2, PAK1, PTK6, SHC1, CLCF1, ARRB1, PSMB9, SEMA4D, LONP2, NCK1, NCOR2, FNIP1, IL12A,
MYOCD, TP53, EFNA1, NCK2, EGF, IL23R, PSEN2, PSME1, RPS6KA5, OGT, NTRK3, NOS1AP, BDNF, KLF15, IFNK, CD80, OSM, BRAF, PLK1, TNF, IL21, WNK3, PLCL2, PHIP, DKK3,
SLC35B4, PDGFB, DMD, SNAI2, PSMA1, KITLG, GATA1, PSMD12, NR1H2, PDHB, CNKSR3, SH3BP5, PPARGC1A, PSMA6, ZFYVE28, PSMA3, SFRP1, REST, IFNG, PSMC3, FOXP3, ARPP19, NR3C1, SNCA, TAF7,
ACACB, IL11, PPM1F, CEMIP, ADORA1, VTN, CD74, PSMD4, STK11, IL15, PDK2, WDR5, LRP8, ADRA2A, AZIN1, ZGPAT, THBS4, MTOR, HTR2A, PSMA8, PSMC4, INSIG2, APOA5, IL18, ICAM1,
IFNA2, KAT2B, ARL2BP, CRLF1, OAZ1, PDP2, NR1D1, SMAD7, FABP1, ITGA5, PDHX, PSMA4, PRKD2, DLD, PSMB1, CD36, RANBP2, PDGFC, SPI1, PAK2, COMT, APLP2, PDP1, PDPR, CD81,
ANXA1, CSPG4, PTPN6, INPP5J, ERRFI1, SIN3A, MIF, CD4, SREBF1, SOCS4, WNT5A, IFNA10, HGF, GSK3B, DLAT, GREM1, CD300A, HES5, PAQR3, IGF2, PSMF1, ABL1, RUVBL2, ACADL, SPINK1,
PPP2R1A, PSMD5, PDGFA, GATA3, TEK, AVPR1A, PAXIP1, ITGB2, MLXIPL, GPRC5B, RAF1, FLT3, EGFR, SMYD3, CDC42, CHEK1, SDHAF3, MAPK1, RAP2B, BAX, IL12B, TYSND1, PDCD10, ARRB2, NTRK2,
PSMA2, ERBB4, CREBL2, NEURL1, SESN2, PSMB5, IL31RA, SAMSN1, DDIT4, PYGO2, MAD2L2, IGF1, UGT1A8, PRKAG2, CEP43, AKAP9, TMEM102, LEPR, PSMC2, ANGPT1, CCK, CAPRIN2, EFNA5, PSME3, HPN,
ODC1, BCL2, EPO, PPARA, FABP3, APOC1, IL4, ITGB1, IL6ST, BHMT, MAPK9, ADRA2C, BMP7, IFNA5, WBP2, NTF3, FBP1, PSMB3, INS, BAK1, SOCS1, PLCL1, IFNA14, CTCF, PSMD8,
PFN2, CD3E, CNR1, PRKCA, IL1B, FGFR4, PSMB11, ERCC6, MAPK3, BAG4, INPP5K, GSK3A, FGFR3, SPRY2, RACK1, PARD3, PSMD6, AVP, LEP, SNX6, SOCS5, PPP4R3B, DKK1, SIRT1, KMT2A,
TRIB3, ATG5, UCN, NQO1, IL5, PSMD9, SOX4, IFNA8, TNFRSF1A, NR1H4, SERPINA12, PSMD14, ANKRD26, EIF2AK3, WDTC1, IFNW1, FGF10, PARK7, MLYCD, TCF7L2, C1QTNF12, PDGFRB, PSMC1, PROX1, AXIN1,
IFNA6, ABCD2, ARAF, CAV1, TERF2IP, HRC, GHSR, SPRED2, GPD1L, PIK3CA, PSME4, ADAM17, CBLC, LATS1, ARHGEF2, PTGS2, PSMB7, IRS1, VEGFA, FNIP2, VEGFC, PPARG, SPTBN4, CSF2, KIT,
C1QTNF2, GHRL, PPP2CA, KAT2A, PSMC5, UNC119, NOC2L, PSMB4, PDHA1, TBK1, RAPGEF3, ANGPT4, PSMD3, PTK2B, MLST8, PDE4D, IFNA7, PPP1R15A, MVP, TNFRSF14, OAZ3, TGFB1, PSMA5, PTPN2, PRKD1,
ACADVL, FLCN, DUOXA1, DOCK7, ADIPOQ, CD40, BMP2, WNT4, HYAL2, FCER1A, ATP2B4, CTF1, PAX8, LIF, PDGFD, ATCAY, MID1IP1, IFNA17, APP, PSMB2, PSEN1, PSMD1, FGF19, IFNA4, PSMC6,
IFNB1, SELENOS, APOA1, PSMD13, MUC1, SNTA1, IFNA21, PTPN1, PRKAA2, SRCIN1, ISL1, IL2, BRD7, CLK2, HDAC5, SPRED1, TNK2, ITGB3, IL3, TWIST1, HES1, NRP1, NR1H3, HAX1, LRRK1,
PSMD7, OPRD1, TREM2, AKR1C3, PDCL3, RAP2C, HRG, IRS2, RIPK2, DVL2, C1QTNF3, GAS6, IL22RA2, ARID5A, NAP1L2, CD24, MECP2, WNT3A, TENM1, GCK, PSME2, IBTK, PDK3, LACRT, AKT1,
CAMK1, AGT, PSMD11, GATA2, INSIG1, FOXO1, PDK1, IL6, PPEF2, PSMB8, NF2, AFAP1L2, IFNE, HPX, CTBP1, CD44, PSMB10, CAB39, ABI1, IL24, IL6R, SCAP, GCG, SFRP2, LCK,
PSMB6, NOS1, ACE, EREG, SIRT2, CHI3L1, EPHA7, CYP7A1, PPP4R3A, PRKCZ, TXN, GH1, IWS1, OAZ2, ADRA2B, IL23A, TGFA, BRCA1, PINK1, GNMT, EID1, IL20, NOD2, RICTOR, SIRT4,
PSMD10, SET, FGF7, PRKCD, PDK4, IFNA16, APOC3
